GO term: 2 iron, 2 sulfur cluster binding
Species: Gallus gallus
Database: Gene Ontology annotations
Description: Binding to a 2 iron, 2 sulfur (2Fe-2S) cluster; this cluster consists of two iron atoms, with two inorganic sulfur atoms found between the irons and acting as bridging ligands.
Identifier: GO:0051537
Synonyms: 2 Fe 2 S cluster binding; 2 iron, 2 sulphur cluster binding; 2Fe-2S cluster binding; diiron disulfide cluster binding; diiron disulphide cluster binding; iron-sulfur cluster 2Fe-2S binding
Parent terms: is a iron-sulfur cluster binding
Aspect: molecular function
Evidence codes: IBA biological aspect of ancestor; IEA electronic annotation; ISS sequence or structural similarity

Genes annotated directly (10):
- CIAPIN1 (cytokine induced apoptosis inhibitor 1): enables, IEA; ISS
- RFESD (Rieske Fe-S domain containing): enables, IEA; IBA
- A0A8V0YWF9: enables, IBA; IEA
- ISCA2 (iron-sulfur cluster assembly 2): enables, IBA
- ISCU (iron-sulfur cluster assembly enzyme): enables, IBA
- CISD1 (CDGSH iron sulfur domain 1): enables, IEA; IBA
- ISCA1 (iron-sulfur cluster assembly 1): enables, IBA
- CISD3 (CDGSH iron sulfur domain 3): enables, IEA; IBA
- XDH (xanthine dehydrogenase): enables, IEA; ISS
- SDHB (succinate dehydrogenase complex iron sulfur subunit B): enables, IEA; ISS

Genes annotated directly: enables, IEA (12):
AIFM3, AOX1, AOX2, CISD2, FDX1, FDX1B, GLRX3, LOC107050964, LOC124417312, NFU1, SLC25A39, UQCRFS1
